Gene list: Catatonia
Species: Homo sapiens
Database: Harmonizome dataset DisGeNET Gene-Disease Associations
Link: https://www.disgenet.org/browser/0/1/0/C0007398
Set type: disease
Association: gene-disease associations curated from genetic association studies
Measurement: genetic association by data aggregation from genome-wide association and other genetic association studies

Genes (13):
- CABIN1 (calcineurin binding protein 1)
- CHRM4 (cholinergic receptor muscarinic 4)
- CNP (2',3'-cyclic nucleotide 3' phosphodiesterase)
- CSF1 (colony stimulating factor 1)
- GCH1 (GTP cyclohydrolase 1)
- GRIN2B (glutamate ionotropic receptor NMDA type subunit 2B)
- MLC1 (modulator of VRAC current 1)
- PBRM1 (polybromo 1)
- PRODH (proline dehydrogenase 1)
- RNF213 (ring finger protein 213)
- SHANK3 (SH3 and multiple ankyrin repeat domains 3)
- SLC30A4 (solute carrier family 30 member 4)
- SMARCA2 (SWI/SNF related BAF chromatin remodeling complex subunit ATPase 2)
